Organism: Xenopus laevis
Source: Gene Ontology annotations
Aspect: biological process
Evidence codes: IEA electronic annotation

Genes annotated directly (1):
- erlin2.S (ER lipid raft associated 2 S homeolog): acts upstream of or within, IEA

GO term: negative regulation of fatty acid biosynthetic process
Any process that stops, prevents, or reduces the frequency, rate or extent of the chemical reactions and pathways resulting in the formation of fatty acids.
Identifier: GO:0045717
Synonyms: down regulation of fatty acid biosynthetic process; down-regulation of fatty acid biosynthetic process; downregulation of fatty acid biosynthetic process; negative regulation of fatty acid anabolism; negative regulation of fatty acid biosynthesis; negative regulation of fatty acid formation
Parent terms: is a regulation of fatty acid biosynthetic process; is a negative regulation of fatty acid metabolic process; is a negative regulation of lipid biosynthetic process
Regulates: negatively regulates fatty acid biosynthetic process
